HLX (H2.0 like homeobox)
Homo sapiens, ChEA3 tissue library, fibroblast

Content: genes co-expressed with the factor in samples of this tissue

Co-expressed genes (300):
EVA1B AEBP1 CEBPB CEBPD ZNF628 SORBS3 ZNF358 CDC42EP1 ANGPTL2 PPP1R18 TYMP RCN3 RAB3IL1 C11orf96 PPDPF FHIP2B EMILIN1 PDGFRB JUN ADAMTS2 PHC2 SERPING1 NUCB1 ZNF865 BAHCC1
ZFP36L1 IQSEC1 SBNO2 FOSL2 MXRA8 SOCS3 OLFML2B TSC22D4 LZTS2 SLC2A4RG TNRC18 OSBPL5 ERF TGFB3 CSRNP1 FMOD HOMER3 IER5L TNFRSF1A CIMAP1B PML ARID5A TRIM8 VASN MGAT1
UBXN6 GUCY1A1 IRF8 AP2A2 LMF2 HIC1 JDP2 RARA TNFSF12 GRINA SLAMF8 TGFB1 OR2I1 CERCAM SMTN WDR81 UBD CCN4 SYDE1 DAPK3 KCTD11 MAPKAPK2 TNS2 NDRG1 CTDSP1
RIN3 TNIP1 STX5 RXRA ARMC5 CIZ1 CLIP3 NFATC1 MAP2K2 ITPKC SLC38A10 TBC1D10B HLA-E MAP7D1 B3GNT9 BGN JUNB CLIP2 MRTFA RP11-438J1.1 MXRA5 METRNL FOSB SPSB1 PTMS
WIPF1 LCP2 SRC XIRP1 USF2 FARP1 H6PD KANK2 NFIC CD248 CTSZ ELL GAS1 MLLT1 PFKFB3 STUM CNOT12 ZFP36 RBCK1 FBRS NCOR2 COL6A2 CRTC3 C1QTNF5 LOXL1
SKI PPP1R9B CSF1 CCN1 PLEC PGLS TMEM204 SCAF1 PNRC1 ITPRIP TOM1 HSPB1 IRS2 RHOB FAM20C NFKB1 TBC1D9B KDM6B HGS SLC9A1 LRP10 ARHGEF40 CENPB NUMBL NFIX
GEM UBTD1 ZFHX3 TMEM240 CYB5R3 RASA3 IGHM COL6A1 PCDHGC3 C1R LMCD1 HSF1 PXDC1 COL5A1 TICAM1 RAI1 ZNF469 EVC JUND RELB CDC42EP5 RP11-777B9.5 SCAMP4 P3H3 GAS2L1
UBALD1 ZYX DLGAP4 CYS1 FNDC1 TP53I13 RAB11FIP5 RNPEPL1 GNB2 SH3PXD2A EHD2 KLF16 TNS1 BCAR1 TBC1D17 GJD3 IER5 TSPAN4 FOXB2 VEGFB MMP7 CLEC11A RNH1 PER1 TSPAN7
ABCD1 CCDC71L MTSS2 FBLN2 SSC5D GGT5 ZNF777 RELA MRC2 DUSP1 EGR3 FBXW5 CRAT SDF4 ARSI BCL6 ARHGAP31 PRKACA NFATC2 TNRC18P1 COL3A1 MEF2D LAMB2 EML3 UBXN1
ANTXR1 BAX TPM2 CHST15 PLEKHM2 SH3PXD2B MYO9B BCL9L PLEKHO1 MAN2B1 ATF3 C4A GSG1L ZBTB45 SKOR2 PPP1R15A SERPINH1 FMO1 TRIP10 CHD3 CORO1B COL16A1 MYPOP LGALS9 NR4A3
LRP1 MAP3K6 EVC2 COL1A1 NPDC1 SLC16A3 PRR14 MYO1C PIP5K1C TWIST2 CIC KIF1C ADGRA2 PARP10 SPARCL1 XXBAC-BPG116M5.17 EFEMP2 INF2 RPL28 HSPG2 TSR3 VPS37B KIF7 FKBP10 SCYL1
RP11-466H18.1 ZNF282 ZFAND3 IL1R1 PLXND1 RFNG LEF1 ZBTB7A TGFB1I1 ABCA2 ANO1 NFKB2 MGRN1 PKNOX2 BTBD2 MIB2 ADGRE5 CAVIN1 SLC27A1 ARHGDIA RUNX1 NOP53 RIPOR1 PDE4A AP5Z1
